Organism: Rattus norvegicus
Source: Rat Genome Database disease ontology annotations
Evidence codes: ISO sequence orthology

Genes annotated directly (3):
- Osmr (oncostatin M receptor): ISO from CTD
- Il31ra (interleukin 31 receptor A): ISO from CTD
- Apoe (apolipoprotein E): ISO PMID:9740234

Further genes annotated to more specific terms (2):
Gpnmb, Gsn

Disease: primary cutaneous amyloidosis
An amyloidosis characterized by pruritus, skin scratching and by deposits of amyloid in the dermis.
Identifier: DOID:0050639
Synonyms: Amyloidosis IX; familial cutaneous lichen amyloidosis; familial lichen amyloidosis; familial primary localized cutaneous amyloidosis; PCA; primary localized cutaneous amyloidosis
Parent terms: is a Familial Amyloidosis; is a Genetic Skin Diseases
Child terms with annotated genes: Finnish type amyloidosis (1); primary localized cutaneous amyloidosis 1 (1); primary localized cutaneous amyloidosis 2 (1); primary localized cutaneous amyloidosis 3 (1)
